Giardia duodenalis ATCC 50581: curated Gene Ontology annotations
Source: UniProt-GOA
Evidence codes: ISS sequence or structural similarity

cytoplasm (cellular component, GO:0005737)
- Ago (Protein argonaute): located in, ISS
